HOXB3 (homeobox B3)
Homo sapiens, ChEA3 tissue library, other lower GI

Content: genes co-expressed with the factor in samples of this tissue

Co-expressed genes (300):
SOX17, IL20RA, ILDR1, STX18, CNOT11, ENTREP1, HEXIM1, SUDS3, SOX7, ACSM3, C9orf152, OFD1, MPHOSPH10, DYNC1I1, HEY2, GOLGA6L9, SORBS2, GGTA1P, DLX6, PRKX, WDR77, UBE2D2, FAM174B, METAP1, BAG5,
PPA1, KCNK13, FBXO21, NAV2, MSX1, RNF183, PITPNM3, ASRGL1, CFAP44, PNN, ELAPOR1, HEY1, SEC14L1, SLFN13, ST3GAL6, FGL1, CELSR1, MPPED2, ALPL, BCAP29, HMGB3, TMEM101, SIAH3, PABPC1L, EYA2,
SAT1, TM4SF1, KCNC3, HOXB8, RSRP1, CKMT2, ATP6V1C2, PAX2, LPAR3, CTNNA2, GRHL1, SLC26A4, STX19, L3MBTL4, ALKAL2, CSAD, PLA2G4F, NDUFC2, STXBP6, GOLGA8A, OPRK1, SPINK13, THEM4, CCDC146, SMAD9,
NALF2, GRHL2, MSX2, KCNG1, MCCC1, SMS, SUSD4, PASK, BTG3, HERPUD1, CLMN, TMED6, TPD52L1, ACP6, ARGLU1, SLC35F2, RNASET2, ZNF83, FAM216B, GPT2, KCNMB2, DYNLT5, SLC7A1, ATP6V0E2, EBAG9,
VEPH1, KIF27, ANKRA2, PAK5, SLC25A29, WHRN, OTUD7B, SERPINA5, SLC15A2, YWHAE, DLX5, CRACR2B, DMRTA1, GOLGA6L4, MYO5C, RCN1, TFCP2L1, VTCN1, SUFU, NDRG2, MOGAT1, SH3YL1, KHDRBS3, ZNF702P, HSF4,
OGFOD1, TAF15, STEAP4, PCDH7, MARK1, GOLGA2P7, HNRNPDL, AK4, SLAIN1, ZNF320, PRAME, FAM120B, HOXB2, NASP, KLHL31, GGCT, CROCC2, SYT2, PLCB4, HLA-DOB, RBM6, SPAG8, THUMPD1, DUSP14, HOMER2,
SYBU, RCN2, TLR5, HOXB4, HOXB7, SNTN, MBP, TLE1, WWC1, ERLEC1, HPRT1, SPAG6, KRT5, MFAP3L, SAXO2, ZNF528, ANAPC5, FUS, GINS3, ALDH3B2, WDR82, SLTM, ZMAT1, SLC39A8, ABCC5,
PTS, GMPR, RP11-632K20.7, DUOXA1, EFHC2, KREMEN2, CCDC39, PRR15, SMYD2, DNAL1, IL5RA, MT-ND4L, CLUL1, BBS2, CFAP43, NPDC1, AHSA2P, HMGN5, ANAPC4, POPDC3, MTA3, ZNF589, ATP2B2, CSRP2, SPDEF,
NWD1, SRSF2, ERI2, SRGAP3, GKAP1, CPM, SULT2B1, RBM25, NPHP3, SRSF11, MAGI1, DTHD1, SQLE, DCDC2, DENND2C, TAF1D, TRMT9B, NUP62CL, NFXL1, HOXB6, HID1, LCN12, CD24, TMEM260, ZNF525,
GOLGA8B, TTLL9, FNBP4, CFAP70, CNDP2, GNPNAT1, PAQR4, SH3GLB2, GREM2, WFDC2, ARHGEF15, NOG, DUT, CTH, ARMC3, FOXA2, ALDH6A1, AADAT, CCDC191, SHTN1, SPAG17, SRSF6, POC1B, CLXN, RP3-454G6.2,
CWH43, ECI2, CCNO, CIMIP6, OR1H1P, CEP70, HSP90AA1, CCDC170, XG, RSPH4A, HOOK1, CYB561, VWA3B, ZNF799, LUC7L3, CLDN22, EHF, CCN3, LARGE2, SAMHD1, ADGRG2, ADCYAP1R1, FAM124B, ESRP2, GJB6,
B4GALT4, CITED4, GATAD1, TMCC1, ARSD, SPATA13, AKAP19, NCBP3, AFG3L1P, SLC28A3, NME9, RMI1, ADAMTS8, SPEF2, CXCR4, ZNF321P, ACP3, LIMS1, RAB4A, NOSTRIN, MAP3K19, CLGN, MT-ND5, LUC7L, ARHGAP8
